Relations of Homo sapiens PKDCC in curated interaction databases, through Pathway Commons

PKDCC interacts with AK2 (IntAct/BioGRID) [PMID 32707033]; CANX (IntAct/BioGRID) [PMID 32707033]; CCT2 (IntAct/BioGRID) [PMID 32707033]; CCT3 (IntAct/BioGRID) [PMID 32707033]; CCT4 (IntAct/BioGRID) [PMID 32707033]; CCT5 (IntAct/BioGRID) [PMID 32707033]; CCT6A (IntAct/BioGRID) [PMID 32707033]; CCT7 (IntAct/BioGRID) [PMID 32707033]; CCT8 (IntAct/BioGRID) [PMID 32707033]; HNRNPH1 (BioGRID) [PMID 26760575]; PDCD5 (IntAct/BioGRID) [PMID 32707033]; POMK (IntAct/BioGRID) [PMID 26186194, 28514442, 32707033, 33961781]; PRNP (BioGRID) [PMID 36543142]; STIP1 (IntAct/BioGRID) [PMID 32707033]; STUB1 (IntAct/BioGRID) [PMID 32707033]; TCP1 (IntAct/BioGRID) [PMID 32707033]; TRIM25 (BioGRID) [PMID 29117863].